iModulon: Putrescine iModulon
Species: Escherichia coli K-12 MG1655
Database: iModulonDB, dataset modulome
Regulator: RpoS+ArcA+PuuR
Function: Putrescine transport and catabolism
Category: Nitrogen Metabolism
Overlap with the known regulon: precision 89%, recall 100%
Method: independent component analysis of an RNA expression compendium
Expression variance explained: 1.03%

Member genes:
- puuP (b1296): putrescine:H(+) symporter PuuP [Amino acid transport and metabolism]
- puuA (b1297): glutamate-putrescine ligase [Amino acid transport and metabolism]
- puuD (b1298): gamma-glutamyl-gamma-aminobutyrate hydrolase [Function unknown]
- puuR (b1299): DNA-binding transcriptional repressor PuuR [Transcription]
- puuC (b1300): gamma-glutamyl-gamma-aminobutyraldehyde dehydrogenase [Energy production and conversion]
- puuB (b1301): gamma-glutamylputrescine oxidase [Amino acid transport and metabolism]
- puuE (b1302): 4-aminobutyrate aminotransferase PuuE [Amino acid transport and metabolism]
- yjcH (b4068): conserved inner membrane protein YjcH [Function unknown]
- ymjE (b4742): protein YmjE
